# positive regulation of smooth muscle cell proliferation

Organism: Macaca mulatta
Source: Gene Ontology annotations
Aspect: biological process
Evidence codes: IEA electronic annotation; ISS sequence or structural similarity

Any process that activates or increases the rate or extent of smooth muscle cell proliferation.

Genes annotated directly (2):
- SULF1 (sulfatase 1): involved in, ISS
- AIF1 (allograft inflammatory factor 1): involved in, IEA; ISS

Genes annotated directly: involved in, IEA (23):
- HMOX1 (heme oxygenase 1)
- HES5 (hes family bHLH transcription factor 5)
- IGF1 (insulin like growth factor 1)
- FOXP1 (forkhead box P1)
- IL18 (interleukin 18)
- ELANE (elastase, neutrophil expressed)
- BMP4 (bone morphogenetic protein 4)
- TGFB1 (transforming growth factor beta 1)
- IL6 (interleukin 6)
- NR4A3 (nuclear receptor subfamily 4 group A member 3)
- IL6R (interleukin 6 receptor)
- HBEGF (heparin binding EGF like growth factor)
- AKT1 (AKT serine/threonine kinase 1)
- PDGFB (platelet derived growth factor subunit B)
- EDN1 (endothelin 1)
- PIK3R1 (phosphoinositide-3-kinase regulatory subunit 1)
- THBS1 (thrombospondin 1)
- CCL5 (C-C motif chemokine ligand 5)
- PDGFRB (platelet derived growth factor receptor beta)
- TNF (tumor necrosis factor)
- SERPINF2 (serpin family F member 2)
- CDH13 (cadherin 13)
- ID2 (inhibitor of DNA binding 2)

Further genes annotated to more specific terms (17):
- FGF9 (fibroblast growth factor 9)
- MMP9 (matrix metallopeptidase 9)
- RGCC (regulator of cell cycle)
- JUN (Jun proto-oncogene, AP-1 transcription factor subunit)
- IGFBP5 (insulin like growth factor binding protein 5)
- MEF2D (myocyte enhancer factor 2D)
- BMPR1A (bone morphogenetic protein receptor type 1A)
- LDLRAP1 (low density lipoprotein receptor adaptor protein 1)
- P2RY6 (pyrimidinergic receptor P2Y6)
- FOXJ2 (forkhead box J2)
- DNMT1 (DNA methyltransferase 1)
- UTS2 (urotensin 2)
- HTR1B (5-hydroxytryptamine receptor 1B)
- MMP2 (matrix metallopeptidase 2)
- ADAMTS1 (ADAM metallopeptidase with thrombospondin type 1 motif 1)
- MFN2 (mitofusin 2)
- ERN1 (endoplasmic reticulum to nucleus signaling 1)

Identifier: GO:0048661
Synonyms: positive regulation of SMC proliferation; up regulation of smooth muscle cell proliferation; up-regulation of smooth muscle cell proliferation; upregulation of smooth muscle cell proliferation
Parent terms: is a positive regulation of cell population proliferation; is a regulation of smooth muscle cell proliferation
Regulates: positively regulates smooth muscle cell proliferation
Child terms with annotated genes: positive regulation of vascular associated smooth muscle cell proliferation (21)
